Soft Tissue Infection
Homo sapiens, DisGeNET, all sources

UMLS: C0149778
Class: Disease or Syndrome

Score 0.1 to 0.3 (1):
- SLC9A6 (solute carrier family 9 member A6)

Score below 0.1, mostly text-mined (37):
CRP, GAST, GALNS, IL1B, CXCL8, PAGR1, ALB, C4BPA, C4BPB, CD44, CPOX, DAPK3, OPN1MW, HCCS, HLA-B, IL6, MYD88, GNE, RTN1, SIPA1, TNF, CAVIN2, ZFYVE9, SUMF2, NTM,
VUR, DEFB103B, CCL28, RTN4, ZGPAT, CREB3L1, SPECC1, DEFB103A, SFTPA1, OPN1MW2, SFTPA2, OPN1MW3
